hsa-miR-139-3p
Homo sapiens, Harmonizome dataset TargetScan Predicted Nonconserved microRNA Targets

Link: http://www.targetscan.org/cgi-bin/targetscan/vert_70/targetscan.cgi?mirg=hsa-miR-139-3p
Set type: microRNA
Association: target gene-microRNA associations predicted using nonconserved miRNA seed sequences
Measurement: association by computational motif search

Genes (134):
IL2RG, TASP1, HOXD8, SHE, ELP5, INPP5K, PWP2, KLK5, STN1, SCARF2, GCDH, SLC27A1, PGAM5, NFKBIE, TREM1, LRRN4, ATP7A, LRCH4, PLK4, NECTIN2, ZFYVE28, B3GALT6, ASB13, FAM171A1, NPTXR,
RER1, BORCS6, HOXB6, CD1D, ZNF568, ATP1B2, ARHGAP10, GPATCH8, ASTN1, LDLRAD3, RASL12, PRSS53, GNB5, METTL13, OLIG1, FAM193A, SPNS2, FBXL18, HLA-DPB1, SPDYE5, CALHM1, CDC6, CD5, KNDC1, SMIM11,
NDUFA10, GAB1, STXBP1, DIABLO, ESRRG, C1orf198, ZBED2, LINC02908, RELT, RNF6, CSNK1D, VWCE, MSRB2, PARVA, DUSP26, S1PR1, TMT1B, USP42, CGNL1, RNF40, SIDT2, TRPM6, MACO1, DCAF12L1, CDK14,
GRK4, LAGE3, ME2, PLP1, PSIP1, NPTX1, FSCN1, ADPRH, RHOH, SZT2, TMEM106A, SF3B5, TMEM105, GLIPR2, ZNF785, MAPK1, BAZ2B, ABR, MSANTD1, TEC, PYM1, PTGFRN, GPR88, PEAK3, ADAM19,
GRM5, GJB1, RHBG, S1PR3, ATP8B2, NFATC1, TTLL10, NEFL, ADARB1, INAFM1, NKX2-5, MSI1, KLHDC7B, PDGFRL, NUTM2D, ALYREF, ASPH, XTBD1, CLSTN2, NCR3LG1, DUSP15, SERTM1, TK2, KDM7A, GP1BB,
GK5, CPT1A, HMGN3, LRPPRC, DAP3, ARFGAP3, PGBD5, CHMP6, ST8SIA3
